Breast_Habermann09_2genes
Homo sapiens, GeneSigDB

Table 2. Commonly differentially expressed genes for the comparisons of diploid genomically stable (dGS)  aneuploid genomically stable (aGS)  and aneuploid genomically unstable (aGU) breast carcinomas. The alpha-value denotes the probability that a gene had a smaller or equal significance by random permutation than the original significance as described earlier (Hyman et al.  2002). Genes having alpha-value below 0.05 were considered to be differentially expressed.

Tissue: Breast
Study organism: Human
Platform: Custom cDNA Array
Source paper: PMID 19101988, Table2c1

Genes (1):
MS4A1
